Organism: Aspergillus nidulans FGSC A4
Source: Gene Ontology annotations
Aspect: molecular function
Evidence codes: IBA biological aspect of ancestor; IEA electronic annotation

Genes annotated directly (1):
- ANIA_00490: enables, IBA; IEA

GO term: CTP synthase activity
Catalysis of the reaction: ATP + UTP + glutamine + H20= ADP + phosphate + CTP + glutamate.
Identifier: GO:0003883
Parent terms: is a ligase activity, forming carbon-nitrogen bonds
